GO term: epithelial cell maturation
Species: Sus scrofa
Database: Gene Ontology annotations
Description: The developmental process, independent of morphogenetic (shape) change, that is required for an epithelial cell to attain its fully functional state. An epithelial cell is a cell usually found in a two-dimensional sheet with a free surface.
Identifier: GO:0002070
Parent terms: is a cell maturation; part of epithelial cell development
Child terms with annotated genes: type B pancreatic cell maturation (1)
Aspect: biological process
Evidence codes: IEA electronic annotation

Genes annotated directly (2):
- SIX3 (SIX homeobox 3): involved in, IEA
- TMEM79 (transmembrane protein 79): involved in, IEA

Further genes annotated to more specific terms (1):
RFX3
